Organism: Homo sapiens
Source: Enrichr library Rare Diseases AutoRIF ARCHS4 Predictions
Set type: genes associated with a disease
Resource: https://amp.pharm.mssm.edu/geneshot/

Genes (200):
GBP7, SERPINA11, ITIH4, SLC22A1, SERPINA4, DPYS, ASGR2, SDS, SERPINA3, GLUD1, GRN, MST1, HGD, CES1, SAA4, C9, CYP2C9, SERPINA5, C3, MST1P2, LAMP1, UGT2B7, HPD, ANGPTL3, AOX1,
C3P1, ADH1C, CFI, TMBIM1, ABCB4, FTCD, RP4-608O15.3, F9, CTSZ, CFB, A1CF, SLC2A2, ACOX2, C4B_2, F13B, GNMT, GLYCTK, CFHR3, C1S, C6, CYP4F2, CYP8B1, CFH, ALB, IL13RA1,
ITIH3, CYP2C8, ACSM5, C2, APCS, FGB, CYP27A1, PAH, POR, MGAT1, HGFAC, RP5-966M1.6, SERPING1, TFR2, ITIH1, EHHADH, HRG, SERPINA1, HPX, SLC25A47, C8A, MTND4P20, AFM, SLC39A14, ASGR1,
C5, SERPINA7, CYP2E1, ABCB11, ORM2, F12, AMDHD1, NUCB1, F11, AGT, ABCG8, MLXIPL, PROC, PRODH2, ACOT12, MBL2, ADH1B, AGXT, GCKR, ADH6, CYP2D6, PC, APOC3, PLG, FMO3,
APOH, C4BPA, MAT1A, APOC2, FMO5, CFHR2, AMBP, FGA, CPB2, GYS2, UROC1, C4A, F7, TMPRSS6, SELENOP, TDO2, APOF, SLC38A3, CERS2, UGT1A4, SLCO1B1, HNMT, SERPIND1, HSD17B6, SERPINC1,
CFHR4, TF, SERPINF2, C1RL, UGT2B4, GLYAT, ADH4, HPR, ANO6, KNG1, CYP4A22, ADH1A, SLC22A7, ASL, CREG1, BHMT2, FCN2, APOC1, ATRN, C8B, CFHR5, BAAT, TAT, RRBP1, FURIN,
HP, PON1, PLGLB2, AKR1C4, ALDH4A1, LPA, UGT1A3, MASP2, GJB1, VTN, C4B, AGXT2, ARG1, SEC16B, ACSM2B, ANG, F5, HAO2, APOA5, PCK2, FGG, ORM1, SNTB1, CTSA, SEPHS2,
PROS1, A2M, EPHX1, SLCO2B1, PGLYRP2, G6PC1, CYP4A11, AHSG, HAO1, RBP4, NR1I2, LRG1, INHBC, UGT2B10, NR1H4, ITIH2, F2, PCK1, H6PD, FGL1, CP, HPN, OTC, APOC4-APOC2, FCGRT

Set: Acquired Von Willebrand syndrome
